# regulation of receptor binding

Organism: Homo sapiens
Source: Harmonizome dataset GO Biological Process Annotations 2023
Set type: biological process
Association: gene-biological process associations from curated gene annotations
Measurement: association by literature curation

Any process that modulates the frequency, rate or extent of a protein or other molecule binding to a receptor. (Gene Ontology, GO_1900120)

Genes (10):
ADAM15, ADIPOQ, ATP2A2, ATP2A3, B2M, BDNF, GREM2, HFE, MMP9, PTPRF

Link: http://amigo.geneontology.org/amigo/term/GO_1900120
